# BL1873 (NCOA6)

Organism: Homo sapiens
Source: Harmonizome dataset NURSA Protein Complexes
Set type: protein complex
Association: protein-protein complex associations by identification of protein in complex recovered using IP-MS
Measurement: protein complex by immuno-precipitation followed by mass spectrometry

Genes (120):
- ACTB (actin beta)
- ACTC1 (actin alpha cardiac muscle 1)
- AGAP3 (ArfGAP with GTPase domain, ankyrin repeat and PH domain 3)
- ANLN (anillin, actin binding protein)
- ATAD2 (ATPase family AAA domain containing 2)
- BLM (BLM RecQ like helicase)
- C4B (complement C4B (Chido/Rodgers blood group))
- CCAR2 (cell cycle and apoptosis regulator 2)
- CCT3 (chaperonin containing TCP1 subunit 3)
- COG1 (component of oligomeric golgi complex 1)
- COG3 (component of oligomeric golgi complex 3)
- COG4 (component of oligomeric golgi complex 4)
- COG5 (component of oligomeric golgi complex 5)
- COG6 (component of oligomeric golgi complex 6)
- COG7 (component of oligomeric golgi complex 7)
- DCD (dermcidin)
- DDIT4 (DNA damage inducible transcript 4)
- DDX17 (DEAD-box helicase 17)
- DDX39A (DExD-box helicase 39A)
- DDX5 (DEAD-box helicase 5)
- DDX52 (DExD-box helicase 52)
- DHX15 (DEAH-box helicase 15)
- DNM2 (dynamin 2)
- DSP (desmoplakin)
- EEF1A1 (eukaryotic translation elongation factor 1 alpha 1)
- EEF1A2 (eukaryotic translation elongation factor 1 alpha 2)
- EEF1G (eukaryotic translation elongation factor 1 gamma)
- ELOA (elongin A)
- ELOB (elongin B)
- FNBP4 (formin binding protein 4)
- FUBP1 (far upstream element binding protein 1)
- GTF2I (general transcription factor IIi)
- HCFC1 (host cell factor C1)
- HDLBP (high density lipoprotein binding protein)
- HIRA (histone cell cycle regulator)
- HK1 (hexokinase 1)
- HLTF (helicase like transcription factor)
- HNRNPD (heterogeneous nuclear ribonucleoprotein D)
- HNRNPK (heterogeneous nuclear ribonucleoprotein K)
- HNRNPM (heterogeneous nuclear ribonucleoprotein M)
- HNRNPU (heterogeneous nuclear ribonucleoprotein U)
- HRNR (hornerin)
- HSP90AA1 (heat shock protein 90 alpha family class A member 1)
- HSP90AB1 (heat shock protein 90 alpha family class B member 1)
- HSPA1B (heat shock protein family A (Hsp70) member 1B)
- HSPA1L (heat shock protein family A (Hsp70) member 1 like)
- HSPA5 (heat shock protein family A (Hsp70) member 5)
- HSPA8 (heat shock protein family A (Hsp70) member 8)
- HSPB1 (heat shock protein family B (small) member 1)
- KHSRP (KH-type splicing regulatory protein)
- KIF22 (kinesin family member 22)
- KIF23 (kinesin family member 23)
- KIFC1 (kinesin family member C1)
- LMNA (lamin A/C)
- MATR3 (matrin 3)
- MKI67 (marker of proliferation Ki-67)
- MSH6 (mutS homolog 6)
- MTA2 (metastasis associated 1 family member 2)
- MTRES1 (mitochondrial transcription rescue factor 1)
- MYO18B (myosin XVIIIB)
- NAT10 (N-acetyltransferase 10)
- NCOA6 (nuclear receptor coactivator 6)
- NOLC1 (nucleolar and coiled-body phosphoprotein 1)
- NONO (non-POU domain containing octamer binding)
- NUMA1 (nuclear mitotic apparatus protein 1)
- PARP1 (poly(ADP-ribose) polymerase 1)
- PBRM1 (polybromo 1)
- PCBP1 (poly(rC) binding protein 1)
- PCBP2 (poly(rC) binding protein 2)
- PHF8 (PHD finger protein 8)
- PIAS2 (protein inhibitor of activated STAT 2)
- POLDIP3 (DNA polymerase delta interacting protein 3)
- POLR1A (RNA polymerase I subunit A)
- POLR1B (RNA polymerase I subunit B)
- POLR1C (RNA polymerase I and III subunit C)
- POLR1E (RNA polymerase I subunit E)
- POLR1G (RNA polymerase I subunit G)
- PRPF3 (pre-mRNA processing factor 3)
- PTBP1 (polypyrimidine tract binding protein 1)
- RACGAP1 (Rac GTPase activating protein 1)
- RBBP4 (RB binding protein 4, chromatin remodeling factor)
- RBM15 (RNA binding motif protein 15)
- RBM28 (RNA binding motif protein 28)
- RBM39 (RNA binding motif protein 39)
- RFC1 (replication factor C subunit 1)
- RFC2 (replication factor C subunit 2)
- RFC4 (replication factor C subunit 4)
- RFC5 (replication factor C subunit 5)
- RIF1 (replication timing regulatory factor 1)
- RPL11 (ribosomal protein L11)
- RUVBL1 (RuvB like AAA ATPase 1)
- RUVBL2 (RuvB like AAA ATPase 2)
- SBSN (suprabasin)
- SCAF4 (SR-related CTD associated factor 4)
- SCAF8 (SR-related CTD associated factor 8)
- SEPTIN9 (septin 9)
- SFPQ (splicing factor proline and glutamine rich)
- SMARCC2 (SWI/SNF related BAF chromatin remodeling complex subunit C2)
- SMC3 (structural maintenance of chromosomes 3)
- SNRNP200 (small nuclear ribonucleoprotein U5 subunit 200)
- SNX3 (sorting nexin 3)
- SYMPK (symplekin scaffold protein)
- TAF10 (TATA-box binding protein associated factor 10)
- TARDBP (TAR DNA binding protein)
- TBL1XR1 (TBL1X/Y related 1)
- TBL3 (transducin beta like 3)
- TCOF1 (treacle ribosome biogenesis factor 1)
- TOP1 (DNA topoisomerase I)
- TOP2A (DNA topoisomerase II alpha)
- TOP2B (DNA topoisomerase II beta)
- TPX2 (TPX2 microtubule nucleation factor)
- TUBA1B (tubulin alpha 1b)
- TUBA1C (tubulin alpha 1c)
- TUBA3E (tubulin alpha 3e)
- TUBB (tubulin beta class I)
- TUBB4B (tubulin beta 4B class IVb)
- U2SURP (U2 snRNP associated SURP domain containing)
- UBN2 (ubinuclein 2)
- WTAP (WT1 associated protein)
- XRCC6 (X-ray repair cross complementing 6)
